negative regulation of thymocyte apoptotic process (GO:0070244)
Homo sapiens, miEAA, GO Annotations indirect mature

microRNAs (13):
hsa-miR-6861-5p hsa-miR-6742-3p hsa-miR-555 hsa-miR-3620-3p hsa-miR-7703 hsa-miR-4292 hsa-miR-29b-1-5p hsa-miR-4793-3p hsa-let-7i-5p hsa-miR-6791-5p hsa-miR-504-5p hsa-miR-335-5p hsa-miR-198
